Neural cells, Pluripotent stem cells
Homo sapiens, singleCellBase

Subtypes: Neuron progenitors; Neurons; Parasympathetic-like neurons; Sympathetic-like neurons; Mature neuronal; Dopaminergic lineage
Papers: Single-Cell Transcriptomics of Parkinson Disease Human In Vitro Models Reveals Dopamine Neuron-Specific Stress Responses | Selective Induction of Human Autonomic Neurons Enables Precise Control of Cardiomyocyte Beating
Tissue: Pluripotent stem cells

Markers, PMID 33053338 (3):
- NFIA (nuclear factor I A)
- HES1 (hes family bHLH transcription factor 1)
- VIM (vimentin)

Markers, PMID 32528170 (2):
- PRPH (peripherin)
- STMN2 (stathmin 2)

Markers, PMID 32528170 (2):
- SLC18A3 (solute carrier family 18 member A3)
- SLC5A7 (solute carrier family 5 member 7)

Markers, PMID 32528170 (3):
- DDC (dopa decarboxylase)
- TH (tyrosine hydroxylase)
- DBH (dopamine beta-hydroxylase)

Markers, PMID 33053338 (7):
DCX KCNJ6 MAP2 PBX1 SNAP25 SP25 SYT1

Markers, PMID 33053338 (6):
- DCX (doublecortin)
- KCNJ6 (potassium inwardly rectifying channel subfamily J member 6)
- MAP2 (microtubule associated protein 2)
- PBX1 (PBX homeobox 1)
- SNAP25 (synaptosome associated protein 25)
- SYT1 (synaptotagmin 1)
